Organism: Homo sapiens
Source: Gene Ontology annotations
Aspect: biological process
Evidence codes: IBA biological aspect of ancestor; IEA electronic annotation; ISS sequence or structural similarity

Genes annotated directly (4):
- PIWIL4 (piwi like RNA-mediated gene silencing 4): involved in, ISS
- GTSF1 (gametocyte specific factor 1): involved in, IEA
- TDRD12 (tudor domain containing 12): involved in, IBA
- PIWIL2 (piwi like RNA-mediated gene silencing 2): involved in, IEA

GO term: secondary piRNA processing
A process leading to the generation of a functional secondary piRNA, involving a self-perpetuating piRNA loop, often called the ping-pong cycle, in which piRNAs are amplified by pairing with complementary transcripts (for example the transposable element mRNA target). In Drosophila, the processing involves the piwi proteins aubergine and Argonaute 3 and in mice, the piwi proteins Piwil2 and Piwil4.
Identifier: GO:0140965
Synonyms: ping-pong derived piRNA; secondary piRNA biogenesis; secondary PIWI-associated RNA processing
Parent terms: is a piRNA processing
